Disease: X-linked parkinsonism-spasticity syndrome
Species: Xenopus laevis
Database: Alliance of Genome Resources disease annotations
Description: A movement disease characterized by slowly progressive development of parkinsonian features and variably penetrant spasticity that has material basis in hemizygous mutation in the ATP6AP2 gene on chromosome Xp11.4.
Identifier: DOID:0112105
Synonyms: X-linked parkinsonism with spasticity; XPDS
Parent terms: is a X-linked recessive disease; is a Parkinsonism
Evidence codes: IEA electronic annotation

Associated genes (2):
- atp6ap2.L (ATPase, H+ transporting, lysosomal accessory protein 2 L homeolog): implicated via orthology, IEA based on ATP6AP2 (Hsa)
- atp6ap2.S (ATPase, H+ transporting, lysosomal accessory protein 2 S homeolog): implicated via orthology, IEA based on ATP6AP2 (Hsa)
